combined oxidative phosphorylation deficiency 41
Rattus norvegicus, Rat Genome Database disease ontology annotations

A combined oxidative phosphorylation deficiency that has material basis in homozygous or compound heterozygous mutation in the GATB gene on chromosome 4q31.3.

Identifier: DOID:0112119
Synonyms: COXPD41; GATB-RELATED CONDITION
Parent terms: is a autosomal recessive disease; is a combined oxidative phosphorylation deficiency
Evidence codes: ISO sequence orthology

Genes annotated directly (1):
- Gatb (glutamyl-tRNA amidotransferase subunit B): ISO from OMIM; ISO from ClinVar PMID:25741868
